Relations of Homo sapiens DYM in MSigDB transcription factor motif sets, through Pathway Commons

DYM has its expression controlled by ARNT; MAX; MYC.